Organism: Rattus norvegicus
Source: Reactome, Enrichment Map gene sets
Note: members projected from human orthologs

Genes (100):
- Aadac (arylacetamide deacetylase)
- Acss1 (acyl-CoA synthetase short-chain family member 1)
- Acss2 (acyl-CoA synthetase short-chain family member 2)
- Adh1c (alcohol dehydrogenase 1C (class I), gamma polypeptide)
- Adh4 (alcohol dehydrogenase 4 (class II), pi polypeptide)
- Adh5 (alcohol dehydrogenase 5 (class III), chi polypeptide)
- Adh6 (alcohol dehydrogenase 6 (class V))
- Adh7 (alcohol dehydrogenase 7 (class IV), mu or sigma polypeptide)
- Ahr (aryl hydrocarbon receptor)
- Ahrr (aryl-hydrocarbon receptor repressor)
- Aip (AHR interacting HSP90 co-chaperone)
- Aldh1a1 (aldehyde dehydrogenase 1 family, member A1)
- Aldh1b1 (aldehyde dehydrogenase 1 family, member B1)
- Aldh2 (aldehyde dehydrogenase 2 family member)
- Aldh3a1 (aldehyde dehydrogenase 3 family, member A1)
- Aoc1 (amine oxidase, copper containing 1)
- Aoc3 (amine oxidase, copper containing 3)
- Arnt (aryl hydrocarbon receptor nuclear translocator)
- Arnt2 (aryl hydrocarbon receptor nuclear translocator 2)
- Bphl (biphenyl hydrolase like)
- Cbr3 (carbonyl reductase 3)
- Ces1d (carboxylesterase 1D)
- Ces2b (carboxyesterase 2B)
- Cmbl (carboxymethylenebutenolidase homolog)
- Cyb5b (cytochrome b5 type B)
- Cyb5r3 (cytochrome b5 reductase 3)
- Cyp11a1 (cytochrome P450, family 11, subfamily a, polypeptide 1)
- Cyp11b1 (cytochrome P450, family 11, subfamily b, polypeptide 1)
- Cyp11b2 (cytochrome P450, family 11, subfamily b, polypeptide 2)
- Cyp11b3 (cytochrome P450, family 11, subfamily b, polypeptide 3)
- Cyp19a1 (cytochrome P450, family 19, subfamily a, polypeptide 1)
- Cyp1a1 (cytochrome P450, family 1, subfamily a, polypeptide 1)
- Cyp1a2 (cytochrome P450, family 1, subfamily a, polypeptide 2)
- Cyp1b1 (cytochrome P450, family 1, subfamily b, polypeptide 1)
- Cyp21a1 (cytochrome P450, family 21, subfamily a, polypeptide 1)
- Cyp24a1 (cytochrome P450, family 24, subfamily a, polypeptide 1)
- Cyp26a1 (cytochrome P450, family 26, subfamily a, polypeptide 1)
- Cyp26b1 (cytochrome P450, family 26, subfamily b, polypeptide 1)
- Cyp26c1 (cytochrome P450, family 26, subfamily C, polypeptide 1)
- Cyp27a1 (cytochrome P450, family 27, subfamily a, polypeptide 1)
- Cyp27b1 (cytochrome P450, family 27, subfamily b, polypeptide 1)
- Cyp2a1 (cytochrome P450, family 2, subfamily a, polypeptide 1)
- Cyp2a2 (cytochrome P450, family 2, subfamily a, polypeptide 2)
- Cyp2a3 (cytochrome P450, family 2, subfamily a, polypeptide 3)
- Cyp2b21 (cytochrome P450, family 2, subfamily b, polypeptide 21)
- Cyp2c6 (cytochrome P450, family 2, subfamily C, polypeptide 6)
- Cyp2c66 (cytochrome P450, family 2, subfamily c, polypeptide 66)
- Cyp2d4 (cytochrome P450, family 2, subfamily d, polypeptide 4)
- Cyp2e1 (cytochrome P450, family 2, subfamily e, polypeptide 1)
- Cyp2f4 (cytochrome P450, family 2, subfamily f, polypeptide 4)
- Cyp2j16 (cytochrome P450, family 2, subfamily j, polypeptide 16)
- Cyp2j3 (cytochrome P450, family 2, subfamily j, polypeptide 3)
- Cyp2r1 (cytochrome P450, family 2, subfamily r, polypeptide 1)
- Cyp2s1 (cytochrome P450, family 2, subfamily s, polypeptide 1)
- Cyp2u1 (cytochrome P450, family 2, subfamily u, polypeptide 1)
- Cyp2w1 (cytochrome P450, family 2, subfamily w, polypeptide 1)
- Cyp39a1 (cytochrome P450, family 39, subfamily a, polypeptide 1)
- Cyp3a18 (cytochrome P450, family 3, subfamily a, polypeptide 18)
- Cyp3a2 (cytochrome P450, family 3, subfamily a, polypeptide 2)
- Cyp3a23-3a1 (cytochrome P450, family 3, subfamily a, polypeptide 23-polypeptide 1)
- Cyp3a62 (cytochrome P450, family 3, subfamily a, polypeptide 62)
- Cyp3a9 (cytochrome P450, family 3, subfamily a, polypeptide 9)
- Cyp46a1 (cytochrome P450, family 46, subfamily a, polypeptide 1)
- Cyp4a1 (cytochrome P450, family 4, subfamily a, polypeptide 1)
- Cyp4a2 (cytochrome P450, family 4, subfamily a, polypeptide 2)
- Cyp4a3 (cytochrome P450, family 4, subfamily a, polypeptide 3)
- Cyp4a8 (cytochrome P450, family 4, subfamily a, polypeptide 8)
- Cyp4b1 (cytochrome P450, family 4, subfamily b, polypeptide 1)
- Cyp4f1 (cytochrome P450, family 4, subfamily f, polypeptide 1)
- Cyp4f18 (cytochrome P450, family 4, subfamily f, polypeptide 18)
- Cyp4f4 (cytochrome P450, family 4, subfamily f, polypeptide 4)
- Cyp4f40 (cytochrome P450, family 4, subfamily f, polypeptide 40)
- Cyp4v3 (cytochrome P450, family 4, subfamily v, polypeptide 3)
- Cyp51 (cytochrome P450, family 51)
- Cyp7a1 (cytochrome P450 family 7 subfamily A member 1)
- Cyp7b1 (cytochrome P450 family 7 subfamily B member 1)
- Cyp8b1 (cytochrome P450 family 8 subfamily B member 1)
- Ephx1 (epoxide hydrolase 1)
- Fdx1 (ferredoxin 1)
- Fdx2 (ferredoxin 2)
- Fdxr (ferredoxin reductase)
- Fmo1 (flavin containing dimethylaniline monoxygenase 1)
- Fmo2 (flavin containing dimethylaniline monoxygenase 2)
- Fmo3 (flavin containing dimethylaniline monoxygenase 3)
- Hsp90ab1 (heat shock protein 90 alpha family class B member 1)
- Maoa (monoamine oxidase A)
- Maob (monoamine oxidase B)
- Mtarc2 (mitochondrial amidoxime reducing component 2)
- Ncoa1 (nuclear receptor coactivator 1)
- Ncoa2 (nuclear receptor coactivator 2)
- Nqo2 (N-ribosyldihydronicotinamide:quinone dehydrogenase 2)
- Nr1h4 (nuclear receptor subfamily 1, group H, member 4)
- Paox (polyamine oxidase)
- Pomc (proopiomelanocortin)
- Ptges3 (prostaglandin E synthase 3)
- Ptgis (prostaglandin I2 synthase)
- Ptgs1 (prostaglandin-endoperoxide synthase 1)
- Rxra (retinoid X receptor alpha)
- Smox (spermine oxidase)
- Tbxas1 (thromboxane A synthase 1)

Pathway: Phase I - Functionalization of compounds
Identifier: 10183891
